decreased cardiac muscle triglyceride level
Mus musculus, Mouse Genome Informatics, Mammalian Phenotype annotations of single-gene genotypes

less than the normal concentration of naturally occurring esters of three fatty acids and glycerol in heart muscle

Identifier: MP:0031417
Synonyms: decreased cardiomyocyte triglyceride level; decreased heart muscle triglyceride level; decreased myocardial triglyceride level; reduced cardiac muscle triglyceride level; reduced cardiomyocyte triglyceride level; reduced heart muscle triglyceride level
Parent terms: is a decreased triglyceride level; is a abnormal cardiac muscle triglyceride level

Genes whose perturbation gives this phenotype (4):
- Cd36 (CD36 molecule): Cd36<tm1Mfe>/Cd36<tm1Mfe> PMID:12746501
- Lipe (lipase E, hormone sensitive type): Lipe<tm1Rze>/Lipe<tm1Rze> PMID:11717312
- Plin4 (perilipin 4): Plin4<tm1Vlcg>/Plin4<tm1Vlcg> PMID:23423172
- Plin5 (perilipin 5): Plin5<tm1Tosu>/Plin5<tm1Tosu> PMID:22532565; Plin5<tm1e(KOMP)Wtsi>/Plin5<tm1e(KOMP)Wtsi> PMID:25161888; Plin5<tm1Macl>/Plin5<tm1Macl> PMID:27376234
